Organism: Homo sapiens
Source: miEAA, miRTarBase mature

microRNAs (3):
- hsa-miR-1-3p
- hsa-miR-26a-5p
- hsa-miR-34a-5p

microRNA set: PIGT
